Selectin (SEL)
Therapeutic Target Database, clinical trial target



Drugs by highest clinical status
Phase 3: GMI-1070 (antagonist)
